# congenital generalized lipodystrophy type 2

Organism: Drosophila melanogaster
Source: Alliance of Genome Resources disease annotations
Evidence codes: IEA electronic annotation

A congenital generalized lipodystrophy that has material basis in an autosomal recessive mutation of BSCL2 on chromosome 11q12.3.

Associated genes (2):
- Seipin (seipin): implicated via orthology, IEA based on BSCL2 (Hsa), Bscl2 (Mmu)
- SREBP (Sterol regulatory element binding protein): implicated via orthology, IEA based on SREBF1 (Hsa)

Identifier: DOID:0111136
Synonyms: Berardinelli-Seip congenital lipodystrophy type 2; Berardinelli-Seip syndrome; Berardinelli-Seip syndrome type 2; Brunzell syndrome BSCL2-related; CGL2; total lipodystrophy and acromegaloid gigantism
Parent terms: is a congenital generalized lipodystrophy
